Transport of inorganic cations/anions and amino acids/oligopeptides
Homo sapiens, Harmonizome dataset Reactome Pathways

Link: http://www.reactome.org/PathwayBrowser/#/R-HSA-425393
Set type: pathway
Association: protein-pathway associations from curated pathways
Measurement: association by literature curation

Genes (94):
- SLC12A1 (solute carrier family 12 member 1)
- SLC12A2 (solute carrier family 12 member 2)
- SLC12A3 (solute carrier family 12 member 3)
- SLC12A4 (solute carrier family 12 member 4)
- SLC12A5 (solute carrier family 12 member 5)
- SLC12A6 (solute carrier family 12 member 6)
- SLC12A7 (solute carrier family 12 member 7)
- SLC15A1 (solute carrier family 15 member 1)
- SLC15A2 (solute carrier family 15 member 2)
- SLC15A3 (solute carrier family 15 member 3)
- SLC15A4 (solute carrier family 15 member 4)
- SLC16A10 (solute carrier family 16 member 10)
- SLC17A1 (solute carrier family 17 member 1)
- SLC17A5 (solute carrier family 17 member 5)
- SLC17A6 (solute carrier family 17 member 6)
- SLC17A7 (solute carrier family 17 member 7)
- SLC17A8 (solute carrier family 17 member 8)
- SLC1A1 (solute carrier family 1 member 1)
- SLC1A2 (solute carrier family 1 member 2)
- SLC1A3 (solute carrier family 1 member 3)
- SLC1A4 (solute carrier family 1 member 4)
- SLC1A5 (solute carrier family 1 member 5)
- SLC1A6 (solute carrier family 1 member 6)
- SLC1A7 (solute carrier family 1 member 7)
- SLC20A1 (solute carrier family 20 member 1)
- SLC20A2 (solute carrier family 20 member 2)
- SLC24A1 (solute carrier family 24 member 1)
- SLC24A2 (solute carrier family 24 member 2)
- SLC24A3 (solute carrier family 24 member 3)
- SLC24A4 (solute carrier family 24 member 4)
- SLC24A5 (solute carrier family 24 member 5)
- SLC25A10 (solute carrier family 25 member 10)
- SLC26A1 (solute carrier family 26 member 1)
- SLC26A2 (solute carrier family 26 member 2)
- SLC26A3 (solute carrier family 26 member 3)
- SLC26A6 (solute carrier family 26 member 6)
- SLC26A7 (solute carrier family 26 member 7)
- SLC26A9 (solute carrier family 26 member 9)
- SLC32A1 (solute carrier family 32 member 1)
- SLC34A1 (solute carrier family 34 member 1)
- SLC34A2 (solute carrier family 34 member 2)
- SLC34A3 (solute carrier family 34 member 3)
- SLC36A1 (solute carrier family 36 member 1)
- SLC36A2 (solute carrier family 36 member 2)
- SLC38A1 (solute carrier family 38 member 1)
- SLC38A2 (solute carrier family 38 member 2)
- SLC38A3 (solute carrier family 38 member 3)
- SLC38A4 (solute carrier family 38 member 4)
- SLC38A5 (solute carrier family 38 member 5)
- SLC3A1 (solute carrier family 3 member 1)
- SLC3A2 (solute carrier family 3 member 2)
- SLC43A1 (solute carrier family 43 member 1)
- SLC43A2 (solute carrier family 43 member 2)
- SLC4A1 (solute carrier family 4 member 1 (Diego blood group))
- SLC4A10 (solute carrier family 4 member 10)
- SLC4A2 (solute carrier family 4 member 2)
- SLC4A3 (solute carrier family 4 member 3)
- SLC4A4 (solute carrier family 4 member 4)
- SLC4A5 (solute carrier family 4 member 5)
- SLC4A7 (solute carrier family 4 member 7)
- SLC4A8 (solute carrier family 4 member 8)
- SLC4A9 (solute carrier family 4 member 9)
- SLC5A5 (solute carrier family 5 member 5)
- SLC5A8 (solute carrier family 5 member 8)
- SLC6A12 (solute carrier family 6 member 12)
- SLC6A14 (solute carrier family 6 member 14)
- SLC6A15 (solute carrier family 6 member 15)
- SLC6A18 (solute carrier family 6 member 18)
- SLC6A19 (solute carrier family 6 member 19)
- SLC6A20 (solute carrier family 6 member 20)
- SLC6A6 (solute carrier family 6 member 6)
- SLC7A1 (solute carrier family 7 member 1)
- SLC7A10 (solute carrier family 7 member 10)
- SLC7A11 (solute carrier family 7 member 11)
- SLC7A2 (solute carrier family 7 member 2)
- SLC7A3 (solute carrier family 7 member 3)
- SLC7A5 (solute carrier family 7 member 5)
- SLC7A6 (solute carrier family 7 member 6)
- SLC7A7 (solute carrier family 7 member 7)
- SLC7A8 (solute carrier family 7 member 8)
- SLC7A9 (solute carrier family 7 member 9)
- SLC8A1 (solute carrier family 8 member A1)
- SLC8A2 (solute carrier family 8 member A2)
- SLC8A3 (solute carrier family 8 member A3)
- SLC8B1 (solute carrier family 8 member B1)
- SLC9A1 (solute carrier family 9 member A1)
- SLC9A2 (solute carrier family 9 member A2)
- SLC9A3 (solute carrier family 9 member A3)
- SLC9A4 (solute carrier family 9 member A4)
- SLC9A5 (solute carrier family 9 member A5)
- SLC9A6 (solute carrier family 9 member A6)
- SLC9A7 (solute carrier family 9 member A7)
- SLC9A8 (solute carrier family 9 member A8)
- SLC9A9 (solute carrier family 9 member A9)
